Organism: Xenopus tropicalis
Source: Gene Ontology annotations
Aspect: biological process
Evidence codes: IEA electronic annotation

Genes annotated directly (1):
- madcam1 (mucosal vascular addressin cell adhesion molecule 1): acts upstream of or within, IEA

Further genes annotated to more specific terms (4):
stk39, dock8, oxsr1, tnfrsf14

GO term: positive regulation of lymphocyte migration
Any process that activates or increases the frequency, rate or extent of lymphocyte migration.
Identifier: GO:2000403
Parent terms: is a positive regulation of mononuclear cell migration; is a regulation of lymphocyte migration
Regulates: positively regulates lymphocyte migration
Child terms with annotated genes: positive regulation of lymphocyte chemotaxis (2); positive regulation of T cell migration (4)
